Organism: Xenopus tropicalis
Source: Alliance of Genome Resources disease annotations
Further genes annotated only to more specific terms: 2358
Evidence codes: IEA electronic annotation

Associated genes (350):
- abcb11.2: implicated via orthology, IEA based on Abcb11 (Rno)
- acod1 (aconitate decarboxylase 1): marker via orthology, IEA based on ACOD1 (Hsa)
- acsbg1: implicated via orthology, IEA based on ACSBG1 (Hsa)
- acvr2a (activin A receptor type 2A): marker via orthology, IEA based on ACVR2A (Hsa)
- adgrb1: marker via orthology, IEA based on ADGRB1 (Hsa)
- adipoq: marker via orthology, IEA based on Adipoq (Rno)
- adsl: marker via orthology, IEA based on Adsl (Rno)
- agps: implicated via orthology, IEA based on Agps (Rno)
- agt: implicated via orthology, IEA based on AGT (Hsa), Agt (Rno)
- agtr1: marker via orthology, IEA based on Agtr1a (Rno)
- akirin2: implicated via orthology, IEA based on Akirin2 (Rno)
- akt2 (v-akt murine thymoma viral oncogene homolog 2): implicated via orthology, IEA based on AKT2 (Hsa)
- alb: marker via orthology, IEA based on AFP (Hsa)
- alcam (activated leukocyte cell adhesion molecule): marker via orthology, IEA based on Alcam (Rno)
- alox5ap: marker via orthology, IEA based on Alox5ap (Rno)
- alpl: marker via orthology, IEA based on ALPL (Hsa)
- angpt1: marker via orthology, IEA based on Angpt1 (Rno)
- antxr1: implicated via orthology, IEA based on ANTXR1 (Hsa)
- anxa1: implicated via orthology, IEA based on ANXA1 (Hsa), Anxa1 (Rno) | marker via orthology, IEA based on Anxa1 (Rno)
- anxa1.3: marker via orthology, IEA based on Anxa1 (Rno) | implicated via orthology, IEA based on ANXA1 (Hsa), Anxa1 (Rno)
- anxa7: marker via orthology, IEA based on ANXA7 (Hsa)
- apaf1: implicated via orthology, IEA based on Apaf1 (Rno)
- ar: marker via orthology, IEA based on Ar (Rno)
- areg: marker via orthology, IEA based on Areg (Rno)
- arhgap5: marker via orthology, IEA based on Arhgap5 (Rno)
- arrb2: marker via orthology, IEA based on Arrb2 (Rno)
- atm: implicated via orthology, IEA based on Atm (Rno)
- atr: implicated via orthology, IEA based on ATR (Hsa)
- azin1: implicated via orthology, IEA based on AZIN1 (Hsa)
- bad: implicated via orthology, IEA based on Bad (Rno) | marker via orthology, IEA based on Bad (Rno)
- bap1: implicated via orthology, IEA based on BAP1 (Hsa)
- bax: marker via orthology, IEA based on BAX (Hsa); IEA based on Bax (Rno) | implicated via orthology, IEA based on Bax (Rno)
- bcl2: implicated via orthology, IEA based on Bcl2 (Rno) | marker via orthology, IEA based on BCL2 (Hsa)
- bcl2l1: implicated via orthology, IEA based on Bcl2l1 (Rno)
- birc5: marker via orthology, IEA based on BIRC5 (Hsa), Birc5 (Rno)
- bmp6: implicated via orthology, IEA based on BMP6 (Hsa)
- bmp7: marker via orthology, IEA based on BMP7 (Hsa)
- braf: implicated via orthology, IEA based on BRAF (Hsa)
- brca1 (breast cancer 1): marker via orthology, IEA based on Brca1 (Rno) | implicated via orthology, IEA based on BRCA1 (Hsa)
- brd4: implicated via orthology, IEA based on BRD4 (Hsa)
- ca9: marker via orthology, IEA based on Ca9 (Rno)
- cab39: implicated via orthology, IEA based on CAB39 (Hsa)
- cacybp (calcyclin binding protein): marker via orthology, IEA based on CACYBP (Hsa)
- cad: marker via orthology, IEA based on Cad (Rno)
- cap1: marker via orthology, IEA based on CAP1 (Hsa)
- casp10: marker via orthology, IEA based on Casp8 (Rno)
- casp3.2: marker via orthology, IEA based on CASP3 (Hsa); IEA based on Casp3 (Rno) | implicated via orthology, IEA based on Casp3 (Rno)
- casp7: implicated via orthology, IEA based on CASP7 (Hsa), Casp7 (Rno)
- casp8: marker via orthology, IEA based on Casp8 (Rno)
- casp9: implicated via orthology, IEA based on Casp9 (Rno) | marker via orthology, IEA based on Casp9 (Rno)
- cav1: implicated via orthology, IEA based on CAV1 (Hsa)
- cbx4: implicated via orthology, IEA based on CBX4 (Hsa)
- cbx5: implicated via orthology, IEA based on CBX5 (Hsa)
- ccna2: marker via orthology, IEA based on CCNA2 (Hsa)
- ccnb1.2: marker via orthology, IEA based on Ccnb1 (Rno)
- ccnd1: marker via orthology, IEA based on CCND1 (Hsa), Ccnd1 (Rno)
- ccnd2: marker via orthology, IEA based on CCND2 (Hsa)
- ccne1 (cyclin E1): marker via orthology, IEA based on CCNE1 (Hsa), Ccne1 (Rno)
- ccnh: marker via orthology, IEA based on Ccnh (Rno)
- ccr2: implicated via orthology, IEA based on CCR5 (Hsa)
- cd274: implicated via orthology, IEA based on Cd274 (Rno) | marker via orthology, IEA based on CD274 (Hsa)
- cd44: marker via orthology, IEA based on CD44 (Hsa)
- cd82: implicated via orthology, IEA based on CD82 (Hsa) | marker via orthology, IEA based on CD82 (Hsa), Cd82 (Rno)
- cd86: marker via orthology, IEA based on Cd86 (Rno)
- cdc25a: implicated via orthology, IEA based on CDC25A (Hsa)
- cdh1: marker via orthology, IEA based on CDH1 (Hsa)
- cdh13: implicated via orthology, IEA based on CDH13 (Hsa)
- cdh3: marker via orthology, IEA based on CDH1 (Hsa)
- cdk4 (cyclin-dependent kinase 4): marker via orthology, IEA based on CDK4 (Hsa), Cdk4 (Rno)
- cdkn1a: marker via orthology, IEA based on CDKN1A (Hsa), Cdkn1a (Rno)
- cdkn1b (cyclin-dependent kinase inhibitor 1B (p27, Kip1)): marker via orthology, IEA based on Cdkn1b (Rno)
- cdkn2b: implicated via orthology, IEA based on CDKN2A (Hsa)
- cdknx: marker via orthology, IEA based on Cdkn1c (Rno)
- cga: marker via orthology, IEA based on CGA (Hsa)
- chaf1b: marker via orthology, IEA based on CHAF1B (Hsa)
- chek1: marker via orthology, IEA based on CHEK1 (Hsa)
- cldn7: implicated via orthology, IEA based on Cldn7 (Rno)
- clu (clusterin): implicated via orthology, IEA based on CLU (Hsa)
- col18a1: implicated via orthology, IEA based on Col18a1 (Rno)
- cops5: marker via orthology, IEA based on Cops5 (Rno)
- cps1: marker via orthology, IEA based on Cps1 (Rno)
- csf1r: marker via orthology, IEA based on CSF1R (Hsa)
- csnk2a1 (casein kinase 2, alpha 1 polypeptide): marker via orthology, IEA based on Csnk2a1 (Rno)
- cst8: marker via orthology, IEA based on CST3 (Hsa)
- ctcf: implicated via orthology, IEA based on CTCF (Hsa)
- ctla4: implicated via orthology, IEA based on CTLA4 (Hsa)
- ctnnb1: marker via orthology, IEA based on CTNNB1 (Hsa)
- ctsb: marker via orthology, IEA based on CTSB (Hsa)
- ctsd: marker via orthology, IEA based on CTSD (Hsa)
- ctsh (cathepsin H): marker via orthology, IEA based on CTSH (Hsa)
- cxcl12: marker via orthology, IEA based on CXCL12 (Hsa)
- cxcr4: marker via orthology, IEA based on CXCR4 (Hsa) | implicated via orthology, IEA based on CXCR4 (Hsa)
- cyp1a1: marker via orthology, IEA based on Cyp1a1 (Rno)
- dab2ip: marker via orthology, IEA based on DAB2IP (Hsa)
- daxx: implicated via orthology, IEA based on DAXX (Hsa)
- dcn (decorin): implicated via orthology, IEA based on DCN (Hsa)
- ddr1: implicated via orthology, IEA based on DDR1 (Hsa) | marker via orthology, IEA based on DDR1 (Hsa)
- ddx3x: implicated via orthology, IEA based on DDX3X (Hsa)
- dhfr: marker via orthology, IEA based on Dhfr (Rno)
- dhodh: marker via orthology, IEA based on Dhodh (Rno)
- dio1: implicated via orthology, IEA based on Dio1 (Rno)
- dnmt1 (DNA methyltransferase 1): implicated via orthology, IEA based on Dnmt1 (Rno)
- dnmt3a: implicated via orthology, IEA based on Dnmt3a (Rno)
- dpyd: implicated via orthology, IEA based on DPYD (Hsa)
- dtymk: marker via orthology, IEA based on Dtymk (Rno)
- dusp1: marker via orthology, IEA based on DUSP1 (Hsa)
- e2f1: marker via orthology, IEA based on E2F1 (Hsa)
- efnb2: marker via orthology, IEA based on EFNB2 (Hsa)
- egfr: implicated via orthology, IEA based on EGFR (Hsa)
- ehmt2: implicated via orthology, IEA based on EHMT2 (Hsa)
- epcam: implicated via orthology, IEA based on Epcam (Rno)
- ephx1: marker via orthology, IEA based on Ephx1 (Rno)
- epo: implicated via orthology, IEA based on Epo (Rno)
- epor: implicated via orthology, IEA based on Epor (Rno)
- erbb2: implicated via orthology, IEA based on ERBB2 (Hsa), Erbb2 (Rno)
- erbb3: marker via orthology, IEA based on ERBB3 (Hsa) | implicated via orthology, IEA based on ERBB3 (Hsa)
- erbb4: implicated via orthology, IEA based on ERBB4 (Hsa) | marker via orthology, IEA based on ERBB4 (Hsa)
- ercc1 (excision repair cross-complementation group 1): marker via orthology, IEA based on ERCC1 (Hsa)
- ercc2 (excision repair cross-complementation group 2): marker via orthology, IEA based on ERCC2 (Hsa)
- esr1 (estrogen receptor 1): marker via orthology, IEA based on Esr1 (Rno)
- esr2: marker via orthology, IEA based on Esr2 (Rno)
- ezh2 (enhancer of zeste 2 polycomb repressive complex 2 subunit): marker via orthology, IEA based on EZH2 (Hsa)
- f11r: marker via orthology, IEA based on F11R (Hsa)
- f2: marker via orthology, IEA based on F2 (Hsa)
- f7: marker via orthology, IEA based on F7 (Rno)
- fas: marker via orthology, IEA based on FAS (Hsa)
- faslg: marker via orthology, IEA based on FASLG (Hsa)
- fbxo10: marker via orthology, IEA based on Fbxo10 (Rno)
- fgf10: marker via orthology, IEA based on Fgf10 (Rno)
- fhit: marker via orthology, IEA based on FHIT (Hsa)
- fn1: marker via orthology, IEA based on FN1 (Hsa)
- frmpd1: marker via orthology, IEA based on Frmpd1 (Rno)
- fscn1: marker via orthology, IEA based on FSCN1 (Hsa)
- fzr1: implicated via orthology, IEA based on CDH1 (Sce)
- gh2: implicated via orthology, IEA based on Gh1 (Rno)
- gjb1: marker via orthology, IEA based on Gjb1 (Rno)
- gjb2: marker via orthology, IEA based on Gjb2 (Rno)
- gmps: implicated via orthology, IEA based on GMPS (Hsa)
- gnpnat1: implicated via orthology, IEA based on Gnpnat1 (Rno)
- gsk3b: implicated via orthology, IEA based on Gsk3b (Rno)
- gsn: marker via orthology, IEA based on Gsn (Rno)
- hat1: marker via orthology, IEA based on Hat1 (Rno)
- hgf: implicated via orthology, IEA based on HGF (Hsa)
- hif1a: implicated via orthology, IEA based on Hif1a (Rno)
- hmox1: implicated via orthology, IEA based on Hmox1 (Rno)
- hras: implicated via orthology, IEA based on Hras (Rno)
- hspa8: implicated via orthology, IEA based on Hspa8 (Rno)
- htr2c: marker via orthology, IEA based on Htr2c (Rno)
- igf1: marker via orthology, IEA based on IGF1 (Hsa)
- igf1r: marker via orthology, IEA based on IGF1R (Hsa)
- igf2: marker via orthology, IEA based on Igf2 (Rno)
- igf2r (insulin like growth factor 2 receptor): implicated via orthology, IEA based on Igf2r (Rno)
- ikzf1: implicated via orthology, IEA based on IKZF1 (Hsa)
- il10: implicated via orthology, IEA based on IL10 (Hsa)
- il18: marker via orthology, IEA based on IL18 (Hsa)
- il18bp (interleukin 18 binding protein): marker via orthology, IEA based on Il18bp (Rno)
- il6: implicated via orthology, IEA based on IL6 (Hsa)
- ilk (integrin linked kinase): implicated via orthology, IEA based on ILK (Hsa)
- inha: implicated via orthology, IEA based on INHA (Hsa)
- insr: marker via orthology, IEA based on Insr (Rno)
- itgav: implicated via orthology, IEA based on ITGAV (Hsa)
- itgb3: marker via orthology, IEA based on Itgb3 (Rno) | implicated via orthology, IEA based on ITGB3 (Hsa)
- jak1: implicated via orthology, IEA based on hop (Dme)
- jak2: implicated via orthology, IEA based on JAK2 (Hsa), hop (Dme)
- jak3: implicated via orthology, IEA based on hop (Dme)
- jup: marker via orthology, IEA based on JUP (Hsa)
- kat6a: marker via orthology, IEA based on Kat6a (Rno)
- kdm6a: marker via orthology, IEA based on KDM6A (Hsa)
- kdr: implicated via orthology, IEA based on KDR (Hsa), Kdr (Rno) | marker via orthology, IEA based on KDR (Hsa)
- kif2c: marker via orthology, IEA based on KIF2C (Hsa)
- kiss1: implicated via orthology, IEA based on KISS1 (Hsa)
- kit: implicated via orthology, IEA based on KIT (Hsa), Kit (Rno)
- kmt2b: marker via orthology, IEA based on KMT2B (Hsa)
- kmt2d: implicated via orthology, IEA based on KMT2D (Hsa)
- kras: implicated via orthology, IEA based on KRAS (Hsa) | marker via orthology, IEA based on Kras (Rno)
- krt17: marker via orthology, IEA based on Krt14 (Rno)
- krt20: marker via orthology, IEA based on KRT20 (Hsa)
- krt7: marker via orthology, IEA based on Krt7 (Rno)
- l1cam (L1 cell adhesion molecule): implicated via orthology, IEA based on L1CAM (Hsa)
- lamc2: implicated via orthology, IEA based on LAMC2 (Hsa)
- ldha: implicated via orthology, IEA based on Ldha (Rno)
- lef1: marker via orthology, IEA based on LEF1 (Hsa)
- lep: marker via orthology, IEA based on Lep (Rno)
- lhcgr (luteinizing hormone/choriogonadotropin receptor): implicated via orthology, IEA based on Lhcgr (Rno)
- lnpep: marker via orthology, IEA based on Lnpep (Rno)
- LOC100485319: implicated via orthology, IEA based on Muc4 (Rno)
- LOC100488536: implicated via orthology, IEA based on HAVCR2 (Hsa)
- LOC100489735 (matrix metalloproteinase-18): implicated via orthology, IEA based on Mmp3 (Rno)
- LOC100490385: marker via orthology, IEA based on Gstp1 (Rno)
- LOC100491214: implicated via orthology, IEA based on Mmp3 (Rno)
- LOC100491547: implicated via orthology, IEA based on Mmp3 (Rno)
- LOC100494743: marker via orthology, IEA based on ICAM1 (Hsa)
- LOC100494903: marker via orthology, IEA based on ICAM1 (Hsa)
- LOC100496716: marker via orthology, IEA based on IL18 (Hsa)
- LOC100497196 (prolactin): marker via orthology, IEA based on Prl (Rno)
- LOC100498318: marker via orthology, IEA based on CST3 (Hsa)
- LOC101730710: marker via orthology, IEA based on Gstp1 (Rno)
- LOC101731336: implicated via orthology, IEA based on Plaur (Rno) | marker via orthology, IEA based on PLAUR (Hsa)
- LOC101731406: implicated via orthology, IEA based on Plaur (Rno) | marker via orthology, IEA based on PLAUR (Hsa)
- LOC101732468: implicated via orthology, IEA based on HAVCR2 (Hsa)
- LOC101733630: marker via orthology, IEA based on CTSD (Hsa)
- LOC101735147: marker via orthology, IEA based on CTSD (Hsa)
- LOC105946059 (epoxide hydrolase 1): marker via orthology, IEA based on Ephx1 (Rno)
- LOC105946102: implicated via orthology, IEA based on Syt13 (Rno)
- LOC108644502: implicated via orthology, IEA based on Syt13 (Rno)
- LOC108647333: marker via orthology, IEA based on MUC5AC (Hsa)
- LOC116409531: marker via orthology, IEA based on SOX30 (Hsa)
- LOC116410386 (cathepsin D-like): marker via orthology, IEA based on CTSD (Hsa)
- LOC116412419: marker via orthology, IEA based on PLAUR (Hsa)
- LOC613063: marker via orthology, IEA based on CTSD (Hsa)
- lrp6: marker via orthology, IEA based on LRP6 (Hsa)
- macc1: marker via orthology, IEA based on MACC1 (Hsa)
- map2k1: marker via orthology, IEA based on Map2k1 (Rno)
- map2k4: marker via orthology, IEA based on MAP2K4 (Hsa)
- map3k8: implicated via orthology, IEA based on MAP3K8 (Hsa)
- mapk1: implicated via orthology, IEA based on Mapk1 (Rno)
- mbd4: implicated via orthology, IEA based on MBD4 (Hsa)
- met: marker via orthology, IEA based on MET (Hsa)
- mhc2-dab: implicated via orthology, IEA based on HLA-DRB1 (Hsa)
- mki67: marker via orthology, IEA based on MKI67 (Hsa)
- mlh1: implicated via orthology, IEA based on MLH1 (Hsa)
- mmp1: implicated via orthology, IEA based on MMP1 (Hsa)
- mmp13l: marker via orthology, IEA based on MMP13 (Hsa)
- mmp2: marker via orthology, IEA based on MMP2 (Hsa); IEA based on MMP2 (Hsa), Mmp2 (Rno)
- mmp9.2: marker via orthology, IEA based on MMP9 (Hsa), Mmp9 (Rno); IEA based on MMP9 (Hsa)
- msh2: marker via orthology, IEA based on MSH2 (Hsa)
- msh6: implicated via orthology, IEA based on MSH6 (Hsa)
- mtor: implicated via orthology, IEA based on Mtor (Rno)
- muc1: marker via orthology, IEA based on MUC1 (Hsa) | implicated via orthology, IEA based on MUC1 (Hsa)
- muc4: implicated via orthology, IEA based on Muc4 (Rno)
- muc4.2: implicated via orthology, IEA based on Muc4 (Rno)
- muc5ac: marker via orthology, IEA based on MUC5AC (Hsa)
- muc6: marker via orthology, IEA based on MUC6 (Hsa)
- myc: marker via orthology, IEA based on Myc (Rno)
- myh3: implicated via orthology, IEA based on MYH8 (Hsa)
- nfe2l2: marker via orthology, IEA based on Nfe2l2 (Rno)
- nfkb1: marker via orthology, IEA based on NFKB1 (Hsa)
- nfkbia: implicated via orthology, IEA based on NFKBIA (Hsa)
- nme2: marker via orthology, IEA based on NME1 (Hsa), NME2 (Hsa) | implicated via orthology, IEA based on Nme2 (Rno)
- nos2: marker via orthology, IEA based on NOS2 (Hsa), Nos2 (Rno); IEA based on NOS2 (Hsa)
- nos3: marker via orthology, IEA based on NOS3 (Hsa) | implicated via orthology, IEA based on NOS3 (Hsa)
- notch1: marker via orthology, IEA based on Notch1 (Rno)
- notch4 (notch 4): implicated via orthology, IEA based on NOTCH4 (Hsa)
- nqo1: marker via orthology, IEA based on Nqo1 (Rno)
- nras: implicated via orthology, IEA based on NRAS (Hsa)
- nudt1: marker via orthology, IEA based on Nudt1 (Rno)
- orai1: implicated via orthology, IEA based on ORAI1 (Hsa)
- pak4: implicated via orthology, IEA based on PAK4 (Hsa)
- parp1: implicated via orthology, IEA based on Parp1 (Rno)
- pcdh1: implicated via orthology, IEA based on PCDH1 (Hsa)
- pcna: marker via orthology, IEA based on PCNA (Hsa); IEA based on PCNA (Hsa), Pcna (Rno)
- pdgfa (platelet derived growth factor subunit A): marker via orthology, IEA based on Pdgfa (Rno)
- pdgfb: marker via orthology, IEA based on PDGFB (Hsa)
- pdgfra: marker via orthology, IEA based on PDGFRA (Hsa)
- pdgfrb: marker via orthology, IEA based on PDGFRB (Hsa)
- pdpn: marker via orthology, IEA based on PDPN (Hsa)
- pebp1: marker via orthology, IEA based on PEBP1 (Hsa)
- pebp1.2: marker via orthology, IEA based on PEBP1 (Hsa)
- pemt: marker via orthology, IEA based on Pemt (Rno)
- phb1: marker via orthology, IEA based on Phb1 (Rno)
- pik3ca: implicated via orthology, IEA based on PIK3CA (Hsa)
- pik3r3: implicated via orthology, IEA based on PIK3R3 (Hsa)
- pin1: marker via orthology, IEA based on Pin1 (Rno)
- plcl1: marker via orthology, IEA based on Plcl1 (Rno)
- plk2: marker via orthology, IEA based on Plk2 (Rno)
- plod2: implicated via orthology, IEA based on PLOD2 (Hsa)
- pot1: implicated via orthology, IEA based on POT1 (Hsa)
- ppp2ca: marker via orthology, IEA based on Ppp2ca (Rno)
- prl: marker via orthology, IEA based on Prl (Rno)
- prl.2: marker via orthology, IEA based on Prl (Rno)
- prlr: marker via orthology, IEA based on Prlr (Rno)
- prss8: marker via orthology, IEA based on PRSS8 (Hsa)
- ptch1: marker via orthology, IEA based on PTCH1 (Hsa)
- ptgr1 (prostaglandin reductase 1, gene 1): marker via orthology, IEA based on Ptgr1 (Rno)
- ptgr1.2: marker via orthology, IEA based on Ptgr1 (Rno)
- ptgr1.3: marker via orthology, IEA based on Ptgr1 (Rno)
- ptgs2: implicated via orthology, IEA based on PTGS2 (Hsa), Ptgs2 (Rno)
- ptk2: implicated via orthology, IEA based on Ptk2 (Rno)
- rad51: marker via orthology, IEA based on Rad51 (Rno)
- rad52: implicated via orthology, IEA based on RAD52 (Hsa)
- rad54l: implicated via orthology, IEA based on RAD54L (Hsa)
- rbp1: marker via orthology, IEA based on Rbp1 (Rno)
- rbp4: marker via orthology, IEA based on Rbp4 (Rno)
- rhoa.2: marker via orthology, IEA based on RHOA (Hsa)
- rhoc: marker via orthology, IEA based on RHOA (Hsa); IEA based on RHOA (Hsa), RHOC (Hsa)
- rida: marker via orthology, IEA based on Rida (Rno)
- rit1: implicated via orthology, IEA based on RIT1 (Hsa)
- rnpep: marker via orthology, IEA based on Rnpep (Rno)
- rock1: marker via orthology, IEA based on ROCK1 (Hsa)
- rrm1: marker via orthology, IEA based on Rrm1 (Rno)
- runx1: marker via orthology, IEA based on Runx1 (Rno)
- rxra: marker via orthology, IEA based on Rxra (Rno)
- serpina1: marker via orthology, IEA based on Serpina1 (Rno)
- serpinc1: implicated via orthology, IEA based on SERPINC1 (Hsa)
- serpinf1: marker via orthology, IEA based on SERPINF1 (Hsa), Serpinf1 (Rno)
- setd2: marker via orthology, IEA based on Setd2 (Rno)
- six1: implicated via orthology, IEA based on SIX1 (Hsa)
- slc3a2: marker via orthology, IEA based on SLC3A2 (Hsa)
- slc7a5: marker via orthology, IEA based on SLC7A5 (Hsa), Slc7a5 (Rno)
- slco1b3: marker via orthology, IEA based on Slco1b2 (Rno)
- smad4 (SMAD family member 4): implicated via orthology, IEA based on SMAD4 (Hsa)
- smo: marker via orthology, IEA based on SMO (Hsa)
- sncg: implicated via orthology, IEA based on SNCG (Hsa)
- snrpb2: marker via orthology, IEA based on SNRPB2 (Hsa)
- snx9: marker via orthology, IEA based on Snx9 (Rno)
- socs1: implicated via orthology, IEA based on SOCS1 (Hsa)
- sox2: marker via orthology, IEA based on Sox2 (Rno)
- sox30 (SRY-box transcription factor 30): marker via orthology, IEA based on SOX30 (Hsa)
- spa17: marker via orthology, IEA based on SPA17 (Hsa)
- src: marker via orthology, IEA based on SRC (Hsa)
- srsf2: marker via orthology, IEA based on SRSF2 (Hsa)
- srsf5: marker via orthology, IEA based on SRSF5 (Hsa)
- srsf6: marker via orthology, IEA based on SRSF6 (Hsa)
- st14 (suppression of tumorigenicity 14): marker via orthology, IEA based on ST14 (Hsa)
- stat3: marker via orthology, IEA based on STAT3 (Hsa), Stat3 (Rno) | implicated via orthology, IEA based on STAT3 (Hsa)
- stat3.2 (signal transducer and activator of transcription 3, gene 2): implicated via orthology, IEA based on STAT3 (Hsa) | marker via orthology, IEA based on STAT3 (Hsa), Stat3 (Rno)
- stat5b: marker via orthology, IEA based on Stat5a (Rno); IEA based on STAT5A (Hsa)
- stc2: marker via orthology, IEA based on Stc2 (Rno)
- stim1: implicated via orthology, IEA based on STIM1 (Hsa)
- sult1e1: marker via orthology, IEA based on Sult1e1 (Rno)
- syt13: implicated via orthology, IEA based on Syt13 (Rno)
- tcf3: implicated via orthology, IEA based on TCF3 (Hsa)
- tgfa: marker via orthology, IEA based on Tgfa (Rno)
- tgfbr1: implicated via orthology, IEA based on TGFBR1 (Hsa)
- tgfbr2: implicated via orthology, IEA based on TGFBR2 (Hsa)
- thbs1: marker via orthology, IEA based on Thbs1 (Rno)
- timp1: marker via orthology, IEA based on TIMP1 (Hsa)
- timp2: implicated via orthology, IEA based on TIMP2 (Hsa)
- tnc: marker via orthology, IEA based on TNC (Hsa)
- tnf: implicated via orthology, IEA based on TNF (Hsa)
- tnfrsf11a: marker via orthology, IEA based on TNFRSF11A (Hsa)
- tnfrsf11b: marker via orthology, IEA based on TNFRSF11B (Hsa)
- tp53: implicated via orthology, IEA based on Tp53 (Rno)
- ttr: marker via orthology, IEA based on TTR (Hsa)
- txnip: marker via orthology, IEA based on Txnip (Rno)
- tyk2 (tyrosine kinase 2): implicated via orthology, IEA based on hop (Dme)
- tymp: marker via orthology, IEA based on TYMP (Hsa)
- tyms: implicated via orthology, IEA based on Tyms (Rno); IEA based on TYMS (Hsa)
- tyr: marker via orthology, IEA based on TYR (Hsa)
- ube2i: implicated via orthology, IEA based on UBE2I (Hsa)
- vcam1: marker via orthology, IEA based on VCAM1 (Hsa)
- vdr: implicated via orthology, IEA based on VDR (Hsa)
- vegfa: implicated via orthology, IEA based on VEGFA (Hsa)
- vegfb: implicated via orthology, IEA based on VEGFA (Hsa)
- vim: marker via orthology, IEA based on VIM (Hsa) | implicated via orthology, IEA based on Vim (Rno)
- wnt2: implicated via orthology, IEA based on WNT2 (Hsa)
- XB990108 (cystatin-like): marker via orthology, IEA based on CST3 (Hsa)
- xdh: marker via orthology, IEA based on Xdh (Rno)
- xrcc1: implicated via orthology, IEA based on XRCC1 (Hsa)
- zfhx3: implicated via orthology, IEA based on ZFHX3 (Hsa)

Disease: disease of cellular proliferation
A disease that is characterized by abnormally rapid cell division.
Identifier: DOID:14566
Synonyms: cell process disease; malignancies; malignancy; neoplasia; neoplasias; neoplasm
Parent terms: is a disease
Child terms with annotated genes: pre-malignant neoplasm (203); benign neoplasm (736); X-linked immunodeficiency with magnesium defect, Epstein-Barr virus infection, and neoplasia (1); cancer (2533); Multiple Primary Neoplasms (18); Tumor Predisposition Syndrome (4); Neoplasms by Histologic Type (1943); Experimental Neoplasms (2); Neoplasms by Site (2340); Hereditary Neoplastic Syndromes (160); Neoplastic Pregnancy Complications (22); Paraneoplastic Syndromes (22); Cysts (86)
